# mitochondrial complex V (ATP synthase) deficiency nuclear type 2

Organism: Xenopus tropicalis
Source: Alliance of Genome Resources disease annotations
Evidence codes: IEA electronic annotation

A mitochondrial complex V (ATP synthase) deficiency that has material basis in mutation in the TMEM70 gene on chromosome 8q21.

Associated genes (1):
- tmem70 (transmembrane protein 70): implicated via orthology, IEA based on TMEM70 (Hsa)

Identifier: DOID:0060331
Synonyms: MC5DN2; mitochondrial complex V (ATP synthase) deficiency, TMEM70 type; neonatal mitochondrial encephalocardiomyopathy due to ATP synthase deficiency; nuclearly-encoded mitochondrial complex V (ATP synthase) deficiency 2
Parent terms: is a mitochondrial complex V (ATP synthase) deficiency; is a mitochondrial encephalomyopathy
